# endocardial cushion cell development (GO:0061444)

Organism: Mus musculus
Source: miEAA, GO Annotations indirect mature

microRNAs (6):
mmu-miR-124-3p, mmu-miR-181a-5p, mmu-miR-199b-3p, mmu-miR-34b-5p, mmu-miR-16-5p, mmu-miR-34c-5p
